GO term: adenosine-tetraphosphatase activity
Species: Rattus norvegicus
Database: Gene Ontology annotations
Description: Catalysis of the reaction: adenosine 5'-tetraphosphate + H2O = phosphate + ATP + H+.
Identifier: GO:0047624
Parent terms: is a pyrophosphatase activity
Aspect: molecular function
Evidence codes: IEA electronic annotation

Genes annotated directly (1):
- Prune1 (prune exopolyphosphatase 1): enables, IEA
